# TG(24:0/20:4(5Z,8Z,11Z,14Z)/20:2n6)

Organism: Homo sapiens
Source: Harmonizome dataset HMDB Metabolites of Enzymes
Set type: metabolite
Association: protein-metabolite associations by manual literature curation
Measurement: association by literature curation

Genes (34):
- CPT1A (carnitine palmitoyltransferase 1A)
- MOGAT1 (monoacylglycerol O-acyltransferase 1)
- LIPA (lipase A, lysosomal acid type)
- APOB (apolipoprotein B)
- LIPC (lipase C, hepatic type)
- CPT1B (carnitine palmitoyltransferase 1B)
- LPL (lipoprotein lipase)
- MOGAT3 (monoacylglycerol O-acyltransferase 3)
- APOA5 (apolipoprotein A5)
- APOC3 (apolipoprotein C3)
- CPT2 (carnitine palmitoyltransferase 2)
- PNPLA3 (patatin like domain 3, 1-acylglycerol-3-phosphate O-acyltransferase)
- PNLIPRP1 (pancreatic lipase related protein 1)
- CEL (carboxyl ester lipase)
- PNPLA4 (patatin like domain 4, phospholipase and triacylglycerol lipase)
- APOA4 (apolipoprotein A4)
- MOGAT2 (monoacylglycerol O-acyltransferase 2)
- APOA1 (apolipoprotein A1)
- SLC27A1 (solute carrier family 27 member 1)
- LIPF (lipase F, gastric type)
- LIPG (lipase G, endothelial type)
- PNLIPRP2 (pancreatic lipase related protein 2 (gene/pseudogene))
- P4HB (prolyl 4-hydroxylase subunit beta)
- APOE (apolipoprotein E)
- DGAT1 (diacylglycerol O-acyltransferase 1)
- DGAT2 (diacylglycerol O-acyltransferase 2)
- CES1 (carboxylesterase 1)
- LIPE (lipase E, hormone sensitive type)
- MGLL (monoglyceride lipase)
- MTTP (microsomal triglyceride transfer protein)
- PNLIP (pancreatic lipase)
- CD36 (CD36 molecule (CD36 blood group))
- CETP (cholesteryl ester transfer protein)
- PLB1 (phospholipase B1)

Link: http://www.hmdb.ca/metabolites/HMDB47472
